Organism: Mus musculus
Source: ChIP-Atlas target genes
Method: ChIP-seq peaks within 1 kb of the transcription start site, averaged over public experiments; at most 1,000 genes are listed

Genes ranked by mean peak score (1000):
Unk, Gpcpd1, Odc1, Hmgb2, Usp22, Proser1, Nhlrc3, Xpo1, Oga, Zbtb22, Sun2, Ptp4a1, Arhgap17, Rpl22, Emd, Coa8, Bag5, Colgalt1, Cenpu, Ints10, Ptcd1, Cpsf4, Gale, Nudt9, Asmt,
Trappc9, Gm13285, Gm13290, Gm13289, Gmfb, Dlgap4, Nadk2, Gm13288, Cd151, Cables2, Rps12, Lrpprc, Gm13287, Tcea1, Amdhd2, Atp6v0d1, Iqch, Aagab, Gorasp2, Eps15, Mcoln1, Pxk, Nbeal1, Haspin, Gm13275,
Smad1, Ppp2r5b, Hdgf, Snx18, Wwp1, Dnajc16, Hjurp, A730008H23Rik, Hinfp, Serpina3m, Rpl27, Hspa14, Cdnf, Adprs, Nup54, Gm13276, Spring1, Rnft2, Usp36, Dusp6, Mpp7, Dynlt2a2, Dynlt2a3, Gm13272, Susd6,
Sh3gl1, Nuf2, Nsmce4a, Mkln1, Akr1c13, Prr14l, Usp12, Med23, Acnat2, P2rx4, Sod2, Uchl5, Ro60, Yars1, S100pbp, Mterf1a, Ndufa5, Ifnz, Cmc2, Cenpn, Asb15, Tex2, Rab5c, Prg4, Zswim3,
Acot8, Taf15, Inafm2, Hmgn2, Faf1, Rwdd1, Ap1g1, Gpn3, Fam216a, Fcna, U2surp, Tcte3, Yif1b, Plekhb1, Ints4, Oma1, Dgat1, Atxn7l1, Wwox, Top1, Kansl3, Zfand4, Polr2e, Exoc2, Psma1,
Snx15, Gm13279, Gm13278, Mterf1b, Wdfy2, Dnajc11, Tchhl1, Rhot1, Ermardl2, Ndufs2, Fyco1, Heatr5a, Amz2, Tmed2, Aacs, Ddx20, Tmem167b, Med6, Ermard, Nopchap1, Tsfm, Ldlrad3, Lsm11, Eef2kmt, Kifc5b,
Ing5, Sde2, Ikzf5, Acadsb, Zfand2b, Ilf3, Cct8, Zfp41, Cluh, Nudt15, Golga5, Mtmr14, Ermardl1, Polr3e, Pds5b, Mfsd8, Trmt2a, Ranbp1, Snrpc, N4bp2l2, Smim10l1, Pdap1, Bud31, Kifc1, Vps18,
Mtf2, Vta1, Mapk14, Cdkn1b, Irgm2, Tbc1d14, Trim41, Rubcn, Fyttd1, Asah1, Atg2a, Lactb2, Ppif, Frg2f1, Foxj3, Aph1b, Cep120, Erlin2, Lsm14b, Cnot6, Abhd18, Washc1, Mthfd1, Rogdi, Ubxn1,
Diaph1, Atg16l2, Cops8, Aaas, Ppfibp2, Ddost, Psmb2, Paxip1, Calm1, Ago1, Rpia, Dctn6, Bod1l, Sh3glb1, Frmd6, Mnd1, Pafah2, Cyp2a22, Ube2f, Pygo2, Dhx8, Kpna3, Epg5, Wasl, Opa1,
Eif4b, Pde8a, Gins3, Ptcd2, Mrps27, Cenpe, Atxn2l, Ep400, Sema4b, Rpl21, Ccnt2, Setx, Lsm5, Snai1, Fitm2, Htra2, Mrpl1, Dohh, Tspan14, Oplah, Nsfl1c, Lysmd3, Nedd1, Axin2, Atf6,
Asf1a, Tnfaip3, Nol8, Cenpp, Rbm25, Orc4, Mbd5, Get4, Lnpep, Dynlt1b, Lims1, Slc26a8, Mrpl17, Naa35, Kbtbd3, Aasdhppt, Comtd1, Stat3, Rnase10, Ugt1a1, Erc1, Mrpl44, Ddx41, Cox5a, Scrib,
Gtf2b, Rfx2, Psmd3, Kifap3, Mtrex, Mrpl30, Mitd1, Dhx29, Wwc2, Cfhr3, Ap5s1, Uspl1, Rmnd1, Dcph1, Ppp1r15b, Exd1, Chp1, Atg5, Supv3l1, Utp3, Limk1, Crocc, Mesd, Adcy10, Usp28,
Rps3a1, Rasal2, Zfp609, Spsb3, Nubp2, Clmb, Bsdc1, Irak2, Atf3, Gaa, Pcnx4, Ntmt1, Por, Kdsr, Tmem65, Fnbp4, AW549877, Carm1, Klf15, Insr, Ifnar1, Spns2, Rpl5, Eloa, Psmd12,
Arid1a, Rbpj, Prdm4, Ap5z1, Alcam, Txnl4b, Dhx38, Atxn7l2, Rnaset2b, Rnaset2a, Nfat5, Smim8, Cltc, Tmem222, Rnf7, Amt, Palld, Fbrs, Itprid2, Kmt2c, Prkcsh, Pcnx3, Nop14, Mapk6, Map3k11,
Grk4, Odad3, Lrrc8a, Asf1b, Usp3, Nfe2, Brat1, Gcdh, Gm10509, Cited2, Rdh7, Pemt, Rps29, Nampt, Lrp3, Gins4, Cdiptos, Cdipt, Tsn, Ergic3, 6430550D23Rik, Suco, Mettl25, Ccdc59, Uvssa,
Pnpla6, Get1, Mfsd1, Cyp2a12, Ube2j2, Brpf1, Zfp692, Spata2l, Rbm26, Kmt2a, Zcwpw2, Dip2b, Azi2, Prcc, Rrm2b, Ufl1, Ndufb1, Cpsf2, Rpl9, Rpl15, Nkiras1, Lias, Drosha, 6030458C11Rik, Larp1,
Dhx33, Dgkz, Tbl1xr1, Pdk1, Fbxl3, Eif4g1, Dctpp1, Calm3, Pipox, Kxd1, Cebpa, Samd4b, Gmfg, Dut, Dcaf10, Rab6a, Dtd1, Znhit3, Rbbp6, Rcan1, Trappc8, Spty2d1, Snx17, Herc2, Eif2b4,
Eif2b3, Kctd6, Sp4, Mrpl34, Abhd8, Hibch, Gsta4, Akr1c12, Taf9, Surf6, Rad17, Gm13283, Bcl2l13, Arhgap29, Ak6, Rnf115, Ppib, Polr3c, Dhx16, Abcf2, Rc3h1, Kdm1a, Timcc, Tmem134, Ghdc,
Atad2b, Aip, Pdlim5, Hsd17b7, Trib1, Dmac1, Asxl2, Rassf7, Osbpl8, Uso1, Orm2, G3bp2, Actr3, Mrps18c, Helq, Gm13277, Abtb1, Ube2i, Rnpc3, Stk3, Rbx1, Klhl18, Kif9, Ube3c, Polr3f,
Dzank1, Mtres1, Ctnnb1, Wdr53, Timm13, Fbxo45, Ccnl1, Usp2, Gramd2b, Cuta, Xpc, Ubac2, Lsm3, Sdad1, Mideas, Nelfa, Srsf9, Mtrf1l, H2ac19, H2ac18, Cep295, Rbm39, Efcab14, Eci1, Hexim2,
Pip4k2c, Snx3, Iffo2, Rapgef6, Kdm4c, Klf13, Trak2, Pomt1, Cfh, Ccnc, Rgl2, Nabp1, Strn, Pex2, Flywch1, Jpt2, Acy1, Ube2q1, Rsbn1, Mtrnr2l7, Albfm1, Slc25a39, Prmt6, Plekhf2, Mtmr6,
Ndufa10, Crebrf, Clic4, Ces2e, Setd2, Mien1, Ankrd6, Vps13d, Sspn, Nup153, Tfeb, Raf1, Pigu, Atp6v0b, Srp9, Inpp5k, Ypel3, Tigd2, Cnot8, Polr1g, Tmem177, Tmed4, Smc3, Pcbp2, Zfp592,
Ppp4r3b, Fra10ac1, Raly, Ppm1l, Unc5b, Fcho2, Ddb2, Pdss1, Fam20b, AW209491, Trio, Resf1, Washc2, Cdc42bpb, Leap2, H4c3, Cox18, Clcc1, Brd3os, Tor1aip2, Tor1aip1, Tmbim4, Opn3, Npc1, Pcm1,
Thap4, Otud6b, Map3k2, Atg4b, Shld2, Glud1, Ndufa6, Msl3l2, Med11, Bnip3l, Dnaaf10, Trappc3, Pno1, Lars2, Adpgk, Vdac2, Ip6k2, Anapc10, Abce1, Polg, Ppm1f, Agl, Birc6, Spsb1, Rasgef1b,
Mlxipl, Stx16, Them4, Fgd4, Slc25a25, Napa, Klhl24, Gtpbp4, Atf7, Polr2j, Nmt2, Gid4, Sucla2, Arhgef1, Nub1, Mpzl2, Vnn3, Ccs, Ccdc87, Cnot10, Skic8, Ilf2, Eif2b5, Tomm20, Ppp6r1,
Klhdc7a, Nolc1, Rdm1, Chd8, Arfgap2, Ythdf2, Tssc4, Sugct, Mplkip, Esyt2, Serac1, Gtf2h5, Faap100, Zscan25, Zfp148, Mtmr10, Yipf1, Slc35b2, Chordc1, Cdk4, Stag1, Phykpl, Rgl1, Asph, Arpc5,
Pou2af2, Odad4, Npc2, Isca2, Grb2, Tpst2, Rab5if, Otud1, Ippk, Ap4e1, Ccdc126, Tox4, Rab2b, Mettl17, Lamp1, Etfrf1, Dnai7, Tef, Stk25, Palb2, L3hypdh, Jkamp, Fnip2, Fam47e, Ddx24,
Dctn5, Serf2, Pcmtd1, Abca6, Naa50, Atp6v1h, Atp6v1a, Zfp846, Ppp1cb, Ly6g2, Ccdc85c, Smim14, Ttc32, Tpt1, Nectin2, Zfp706, Ubxn6, Sesn1, Scai, Rmnd5a, Myl12a, Hdgfl2, Cyb5r4, Aox1, Tbc1d7,
Hsd3b7, H3c15, H3c14, Prkra, Neu1, Mon1a, Lrig1, Sass6, Mapkap1, Idh1, Hbp1, Esco1, Casp2, Mnt, Tpm1, Clybl, Acadl, Tmem53, Senp5, Kctd5, Armh1, Pip4p1, Oaf, Naa40, Dpy19l4,
AI413582, A630076J17Rik, Afg2a, Slc35f5, Nudt6, Mettl1, Gnpnat1, Eef1akmt3, Ccno, Prmt5, Osgep, Fchsd2, Apex1, Vrk1, Stxbp3, Rmc1, Ppp2r3a, Mapk8, Fam76a, Dnajc13, Tsen15, Cfap20, Ypel5, Gorab, Gabpb2,
Dnpep, Cpn2, Vamp4, Slc9a1, Selenof, Mtif2, Hs2st1, Zfand5, Pparg, Atg12, Ap3s1, Snrpb2, Bambi, Ythdf3, Utp25, Slc5a6, Rnf187, Ift27, Ccny, Atraid, Ylpm1, Sil1, Rxylt1, Ptp4a2, Nceh1,
Malt1, Fam53a, Txndc16, Pip5k1c, Mrps16, Hes1, Gpr137c, Cpped1, Cmtr1, Acp2, Tatdn2, Gne, Add3, Sorbs1, Snx21, Lsm4, Cobll1, Wiz, Tob2, Rnf14, Orai1, Iqgap1, Wdr36, Ubqln4, Tut7,
Rbis, Lamtor2, Katnbl1, Eef1a1, Cers2, A930018P22Rik, Morc2a, Kyat3, Kras, Fan1, Ints3, Dnttip2, Clec2d, Ruvbl2, Gys1, Fbxl4, Chmp7, Leng8, Knl1, E4f1, Dhcr7, Vps33a, Rpl37, Arl8b, Usp32,
Slc18a1, Prkar1b, Nme1, Dnaaf5, Crem, Cbl, Atp6v1b2, Zfp948, Uroc1, Sltm, Slain2, Add1, Zfp668, Usp20, BC005624, Ankrd11, Abca1, Rps20, Pstpip2, Psip1, Trim45, Nipsnap2, Mgst1, Tbl2, Ppme1,
Med21, C2cd3, Trappc5, Ppp1r3c, Myl12b, Hnrnph1, Dusp10, 1700056E22Rik, Pou2f1, Mapkbp1, Cpsf1, Ranbp2, Prpf3, Ndufv1, Rbm48, Pex1, Lrrc61, Bag3, Wfdc21, Pet117, Pabpc4, Ost4, Kat14, Gatd1, Zfp874a,
Sec31a, Rhpn2, P4ha1, Marchf2, Gle1, Galnt9, Nt5dc3, Mif, Hsd17b13, Gatad2a, Exoc6, Ddrgk1, Clptm1l, Zfp51, Sqor, Snx11, Pdcd5, Mindy2, Eprs1, Abca3, Abca17, Mettl23, Fbxo7, Stk32c, Polr2a,
Pcid2, Lrrc27, Hspa9, Hacd2, Gpatch8, Cul4a, Tmed1, Poc5, Nos1ap, Hint3, B3galnt2, Zbed3, H4c14, C1qbp, Bola3, Erln, Smim12, Rpl3, Riok2, Kng2, Fut10, Fkbp3, Uap1, Trip4, Rcbtb1,
D8Ertd738e, Atp2b1, Mapkapk5, Vps37d, Trap1, Rbm17, Det1, Coq5, Xxylt1, Pdhb, Casz1, Bcl10, Kmt2b, Tpk1, Denr, Znfx1, Rap2a, Usp35, Ssbp2, Mrpl45, Kctd21, Zfp553, Srsf7, Sbf2, Ogt,
Dus1l, Abhd17a, Nup214, Irf9, Ino80, Dhx35, Ttc14, Skic2, Rora, Qrich1, Nelfe, Narf, Adnp, Zfhx2, Rps17, Paip2, Myo10, Mrps14, Dguok, Tuft1, Tap2, Slc35b1, Mycbp2, Gnb2, Gfod1,
Ap1ar, Adss, Usp8, Pin4, Ndufaf5, Mob4, Ipo9, Esf1, Dapk2, Cln8, Zmym6, Ss18, Rilp, Avl9, Zc3h15, Ube2s, Ttll13, Slc26a6, Ahcyl1, Tigd5, Tex12, Sos1, Nabp2, Lcat, Hsd17b14

Factor: Ncoa2 (nuclear receptor coactivator 2)
